export across plasma membrane (GO:0140115)
Rattus norvegicus, miEAA, GO Annotations indirect mature

microRNAs (1):
rno-miR-1-3p
